# ML303 Analog

Organism: Homo sapiens
Source: Probes & Drugs

Targets (11):
- ALOX12 (arachidonate 12-lipoxygenase, 12S type): biochemical pActivity 4.95
- ALDH1A1 (aldehyde dehydrogenase 1 family member A1): biochemical pActivity 4.55
- KMT2A (lysine methyltransferase 2A): biochemical pActivity 5.1
- KDM4E (lysine demethylase 4E): biochemical pActivity 5.05
- MEN1 (menin 1): biochemical pActivity 5.1
- NPSR1 (neuropeptide S receptor 1): biochemical pActivity 4.6
- HPGD (15-hydroxyprostaglandin dehydrogenase): biochemical pActivity 4.45
- HTT (huntingtin): biochemical pActivity 4.9
- FBXO3 (F-box protein 3): biochemical pActivity 4.7
- PTPN11 (protein tyrosine phosphatase non-receptor type 11): biochemical pActivity 5.1
- HSD17B10 (hydroxysteroid 17-beta dehydrogenase 10): biochemical pActivity 4.6
